Set: cellular response to catecholamine stimulus
Species: Homo sapiens
Database: Harmonizome dataset GO Biological Process Annotations 2025
Description: Any process that results in a change in state or activity of a cell (in terms of movement, secretion, enzyme production, gene expression, etc.) as a result of a catecholamine stimulus. A catecholamine is any of a group of biogenic amines that includes 4-(2-aminoethyl)pyrocatechol [4-(2-aminoethyl)benzene-1,2-diol] and derivatives formed by substitution. (Gene Ontology, GO_0071870)
Link: http://amigo.geneontology.org/amigo/term/GO:0071870
Set type: biological process
Association: gene-biological process associations from curated gene annotations
Measurement: association by literature curation

Genes (13):
APLP1 TGM2 LRRK2 DRD5 GNAS PRKN GNG2 ADCY6 NR4A3 SULT1A3 DRD1 GNB1 ABL1
